Organism: Homo sapiens
Source: Enrichr library COMPARTMENTS Curated 2025
Set type: proteins located in a subcellular compartment
Resource: https://compartments.jensenlab.org/Search

Genes (83):
ABITRAM, ADGRL1, ALS2, ANG, APBB1, APBB2, AUTS2, BASP1, CDK5, CDK5R1, CDK5R2, CDKL5, CIB1, CLASP2, COBL, COPA, CXADR, DBN1, DCC, DOCK7, DPYSL3, DSCAM, DTNBP1, DVL1, ERC2,
EXOC4, FGF13, FKBP15, FKBP4, FLRT3, FMR1, FRMD7, FSCN1, FSCN3, FYCO1, GPM6A, HSP90AA1, HSP90AB1, IGHMBP2, IQGAP1, KIF21A, KIF5C, KLC1, L1CAM, LAMP5, LRRK2, LRRTM1, MAPT, METAP2, MYO5A,
MYO9A, NCOA3, NEO1, NRSN1, NRXN1, OLFM1, OTX2, PSEN1, PTK2B, PTPRU, RASGRF1, RTN4R, SETX, SHANK2, SHTN1, SLC2A13, SNAP25, SNCA, STMN2, STX3, SYAP1, TAOK2, TENM2, THY1, TOR1A,
TRPV4, TUBB3, TWF2, UNC5C, USP9X, ZFYVE27, ZNF804A, ZPR1

Gene set: GROWTH CONE
